RGS16
Homo sapiens, miEAA, NPInter mature

microRNAs (20):
hsa-miR-125a-3p, hsa-miR-4316, hsa-miR-525-3p, hsa-miR-4257, hsa-miR-3163, hsa-miR-3125, hsa-miR-181a-3p, hsa-miR-761, hsa-miR-181d-5p, hsa-miR-378a-3p, hsa-miR-4458, hsa-miR-181c-3p, hsa-miR-3155a, hsa-miR-4500, hsa-miR-484, hsa-miR-4262, hsa-miR-136-3p, hsa-miR-181b-5p, hsa-miR-370-3p, hsa-miR-98-5p
